Organism: Caenorhabditis elegans
Source: WormEnrichr library GO Biological Process AutoRIF
Set type: genes linked to the term through PubMed papers that mention both

Genes (53):
- laat-1 (Lysosomal amino acid transporter 1)
- daf-2 (Insulin-like receptor subunit beta;Protein kinase domain-containing protein;receptor protein-tyrosine kinase)
- alx-1 (Apoptosis-linked gene 2-interacting protein X 1)
- ctns-1 (Cystinosin homolog)
- agef-1 (SEC7 domain-containing protein)
- nhr-49 (NR LBD domain-containing protein;Nuclear hormone receptor family member nhr-49)
- unc-47 (Vesicular GABA transporter)
- rme-1 (Dynamin-type G domain-containing protein)
- rab-7 (Ras-related protein Rab-7a)
- cup-5 (Polycystin cation channel PKD1/PKD2 domain-containing protein)
- vps-41 (Vacuolar protein sorting-associated protein 41 homolog)
- blos-8 (BLOC-1-related complex subunit 7)
- mrp-4 (Multidrug resistance-associated protein 1)
- catp-5 (Cation-transporting ATPase;Cation-transporting ATPase catp-5)
- usp-50 (ubiquitinyl hydrolase 1)
- wht-6 (ABC transporter domain-containing protein)
- hlh-30 (Helix-loop-helix protein 30)
- ego-2 (BRO1 domain-containing protein)
- lgg-2 (Protein lgg;Protein lgg-2)
- lbp-8 (Fatty acid-binding protein homolog 8)
- vab-3 (Paired box protein 6 homolog)
- lgg-1 (Protein lgg-1)
- apm-3 (MHD domain-containing protein)
- daf-16 (Forkhead box protein O)
- ina-1 (Integrin alpha ina-1)
- glo-4 (X-linked retinitis pigmentosa GTPase regulator homolog)
- vps-16 (Vacuolar protein sorting-associated protein 16 homolog)
- nhr-80 (Nuclear hormone receptor family member nhr-80)
- did-2 (Charged multivesicular body protein 1b)
- dyn-1 (Dynamin)
- cpl-1 (Cathepsin L-like)
- tbc-8 (Rab GTPase-activating protein tbc-8)
- arl-8 (ADP-ribosylation factor-like protein 8B)
- hal-3 (uncharacterized protein)
- exp-1 (Gamma-aminobutyric acid receptor exp-1)
- snpn-1 (SNAPIN protein homolog)
- glo-1 (Ras-related protein Rab)
- catp-6 (Cation-transporting ATPase 13A3;Cation-transporting P-type ATPase N-terminal domain-containing protein;putative cation-transporting ATPase catp-6)
- cav-1 (Caveolin;Caveolin-1)
- sam-4 (BLOC-1-related complex subunit 5)
- blos-1 (Biogenesis of lysosome-related organelles complex 1 subunit 1)
- blos-2 (Biogenesis of lysosome-related organelles complex 1 subunit 2)
- lov-1 (Location of vulva defective 1)
- glb-1 (Globin-like protein)
- kxd-1 (KxDL domain-containing protein)
- catp-7 (Cation-transporting ATPase)
- unc-46 (Lysosome-associated membrane glycoprotein 5)
- ric-19 (Resistance to inhibitors of cholinesterase protein 19)
- rme-8 (J domain-containing protein)
- dli-1 (Dynein light intermediate chain)
- lipl-4 (Lipase lipl-4)
- lmp-1 (LAMP family protein lmp-1)
- blos-9 (BLOC-1-related complex subunit 8 homolog)

Set: lysosomal transport (GO:0007041)
